Organism: Caenorhabditis elegans
Source: WormEnrichr library GO Biological Process AutoRIF
Set type: genes linked to the term through PubMed papers that mention both

Genes (17):
npr-22, atgl-1, sbp-1, daf-7, nhr-49, hsp-16.2, daf-16, alfa-1, skn-1, ador-1, flp-7, arf-1, hsp-70, tcer-1, let-363, R148.3, aak-2

Gene list: triglyceride biosynthetic process (GO:0019432)
